Organism: Homo sapiens
Source: ChEA3 tissue library, osteoblast
Content: genes co-expressed with the factor in samples of this tissue

Co-expressed genes (300):
LSP1, TLN2, SYNE3, RXRA, MFHAS1, INO80, KLF13, TULP3, AARS1, XXBAC-B562F10.11, DIRAS1, RAPGEF1, AXIN2, PCNT, CTCF, JRK, TRIB2, KAT6A, COL6A3, SPECC1L, MBNL3, ENTPD6, CTDSP1, PCSK1, TNPO3,
ZCCHC14, LMNA, MAP3K6, MYO1C, CIC, DUSP18, SMAD6, RNH1, PRX, MYO9B, SEPTIN9, ZBTB14, STAG1, SLC1A5, NR2C2, COL6A2, MCM3AP, SLIT2, FAM53B, HIP1, RARG, GSE1, POGLUT3, HDLBP, XYLT1,
KAZALD1, BAHCC1, SGCD, STT3A, ZXDC, RP11-603B24.2, UBTF, FAAP100, SKI, ICMT, ITGA9, NAB2, EVL, DGCR8, SP1, AFF2, DOK5, WDFY2, ANKFY1, EP400, EYA2, TENT5A, CXXC5, PBRM1, CCDC92,
MAMLD1, CLSTN1, PIEZO1, CYB561, CCBE1, FAM114A1, CTBP2, CLCN4, SMARCA2, ARHGEF10, CALHM2, ANO8, MAP3K3, FAM193A, TMEM250, FAM180A, MEOX2, CCDC8, PXK, POPDC1, SMAD9, APLP2, MED13L, TCF12, TMEM43,
RP11-484D2.3, SAMD1, ARL2BP, CARM1, RHBDD1, SLC35E1P1, ACAN, JAK1, TRERF1, FKBP15, OR6J1, EMP1, CAMKK2, DNAJC27, RBM15B, ZNF575, CDC42BPB, NPRL3, DIP2C, GPR161, ANKRD11, HLCS, POGK, NAV2, CCDC97,
CREB3L1, GOLIM4, JAK2, MYO9A, PRDM10, CABIN1, PLEC, FAM120A, ZNF213, KIF7, OLFML3, CAMK2D, PTER, TRRAP, CAB39L, SETD5, RP11-1277A3.2, RP4-740C4.5, RALGPS2, DZIP1L, CYTH3, MADD, SPATA6, PCDHGC3, SNTG2,
CUL4A, TNC, SEC16B, PCOLCE, EPRS1, SUN2, AHNAK, TENT4A, FUT4, TICAM2, HIRA, CTD-2666L21.1, NR3C1, SPIN1, TEX22, LIN7A, PNMA1, JDP2, CBLB, SIAH2, COL6A1, NPHP4, QSER1, ABCB6, HMGA1P8,
CHST3, ZNF214, AGAP1, MSL2, PHF2, PCF11, RP11-216L13.21, LNX1, SBF1, CYGB, FSCN1, ARHGAP35, ZFP69, CUL7, TLN1, GANAB, EP300, OSTCP5, EML1, GLI3, NFIX, FANCC, MED1, VAV2, TBC1D9B,
SLC35B4, SEC16A, RP11-281O15.5, ANKRD27, MRC2, SMCHD1, TMEM92, SOCS6, OR51B8P, RP11-707O23.5, RPL31P59, TRAV8-5, CLIP2, ZNF236, B3GLCT, PTGER2, BICRAL, CTD-2616J11.15, RP5-1033K19.2, RP11-744K17.3, ATG9A, GRP, THRAP3, NLRX1, FZD1,
LIG3, HTRA1, RP11-588D3.1, ATOH8, ADCY7, LIPI, CDC42BPA, ESYT2, ATP2B2, DET1, RP11-90H3.2, EIF4G1, XKR8, FGFRL1, ZNF678, ZNF518A, SH3GL1P3, LONP1, SVIL2P, AC240274.1, COL5A3, MAGI3, MUM1, ZBED1, AC017028.1,
RBFOX2, CTAGE7P, SOX6, STX2, UGGT1, MTND6P32, RPTOR, RAB40A, NEMP2, ELF4, STK24, KITLG, TLE3, SLC6A9, VANGL1, KMT2A, C5, TUBGCP3, MLLT1, SIK3, IBTK, CTDSPL, WASF2, TTC28, IPCEF1,
TBC1D5, DAB2IP, HSPG2, RAPGEF2, AC009237.10, HTRA3, PTPN13, RP11-373N22.4, CCDC89, TAS2R6P, ZNF532, MIOS, MON1B, ARHGEF6, KIAA1614, NUP50, QNG1, RP11-323I15.2, OR7E158P, BCL2, RHOBTB2, TRPC3, ZNF592, ARID1A, BAIAP2L2

Transcription factor: SCMH1 (Scm polycomb group protein homolog 1)
